Acid cholesteryl ester hydrolase deficiency, type 2
Homo sapiens, DisGeNET, all sources

UMLS: C2936797
Class: Disease or Syndrome

Score 0.3 or more (1):
LIPA

Score below 0.1, mostly text-mined (8):
CHIT1, GPT, NHS, CCL18, RAB7A, SOAT2, CUL9, RAB7B
